GOBP_POSITIVE_REGULATION_OF_DNA_RECOMBINATION
Homo sapiens, MSigDB 2026.2.Hs, GO biological process

positive regulation of DNA recombination

Exact source: GO:0045911

Members (67):
TRRAP, TFRC, KAT5, MLH1, RNF8, MSH2, KMT5B, PIAS4, TNFSF13, WRAP53, ACTB, HDGFL2, BRD8, ERCC6, PARP1, HMCES, ARID2, YEATS4, SHLD2, ACTR2, MEAF6, WDR48, CREBBP, RUVBL1, UCHL3,
PRMT1, ING3, TP53BP1, WAS, ATM, RAD51AP1, ACTL6A, TIMELESS, MRGBP, MORF4L1, TGFB1, OOEP, TNFSF4, HELQ, SHLD3, PAXIP1, NBN, IL4, RNF126, SHLD1, MORF4L2, FANCB, PMS2, KMT5C, DMAP1,
EPC1, CLCF1, EP400, MBTD1, FUS, MAD2L2, ZCWPW1, REDIC1, SKP2, PELI1, EPC2, MRNIP, KHDC3L, VPS72, RUVBL2, RIF1, PRDM9
